Organism: Mus musculus
Source: TFLink, small-scale evidence

Targets (1):
- Ren1 (renin 1 structural): inferred by curator [TRRUST]; PMID 14761860, 29087512

Transcription factor: Edn1 (endothelin 1)
